HP_NECROTIZING_ENTEROCOLITIS
Homo sapiens, MSigDB 2026.2.Hs, Human Phenotype Ontology

Necrotizing enterocolitis. Inflammation of the intestine leading to bacterial invasion causing cellular damage and death which causes necrosis of the colon and intestine. [PMID:30020729]

Exact source: HP:0033165

Members (7):
- FH (fumarate hydratase)
- MYH11 (myosin heavy chain 11)
- PIGY (phosphatidylinositol glycan anchor biosynthesis class Y)
- FCN3 (ficolin 3)
- ACADVL (acyl-CoA dehydrogenase very long chain)
- DEF6 (DEF6 guanine nucleotide exchange factor)
- MMADHC (metabolism of cobalamin associated D)
